NCB2 (negative cofactor 2 transcription regulator complex subunit NCB2)
Saccharomyces cerevisiae, TFLink, small- and large-scale evidence

Targets (778):
SRL1, LPX1, PTP3, MNN2, MLF3, GPP2, NAP1, ECM13, SLD5, SPC34, PBP2, SOL3, HXT6, KEL2, GIC2, ASM4, AMF1, ECM12, ALD6, RIB3, BIO3, RPS18A, TSC13, ERV2, FMP48,
SOH1, EXG1, KAP95, ATG36, TRS120, SLA1, RHO3, HEK2, RPS8B, HTB2, QDR2, VPS53, TMA10, GUT2, COP1, NDL1, TDH1, NOC4, ECM3, SOM1, PER1, NRM1, CLN3, FYV5, CAR1,
YRF1-6, OLE1, CYT2, GSY1, STP3, SDS23, FAA4, DIG1, FPK1, CMC4, RCF2, YML6, ACC1, CLN1, RPL33B, ELO1, SWI1, REB1, TSL1, RGL1, TAH11, RTT105, CYC1, TLD1, MNN9,
DSF2, ACB1, GSP2, STE24, MGA1, JIP4, BAP2, LSM7, RAD54, GTT3, GTR1, BUL1, STL1, BAR1, ROX3, CST9, UFO1, TDH2, ANT1, OXA1, XBP1, YGK3, NYV1, MRS3, TRP5,
BNA2, MCH1, SKI8, GIS1, THI7, ISF1, BUD22, HSL7, SLM4, ULP2, TES1, SWC3, RDS3, AIM34, REC8, PAC11, CRF1, AST2, SPG5, FMP52, MAM3, ERG1, LDB7, SDS24, RPL15B,
RXT3, LEE1, TPO2, CYR1, RTS3, MDM31, PUT1, FCP1, LUC7, STT3, LYS12, TYE7, ORM2, SFP1, ADK1, VMA6, PUN1, HOT13, SMT3, MPC2, ROX1, CCC2, SPO24, GPC1, RPS6A,
TRP4, PMP3, MCM1, VMA7, ARE1, RPL14A, LSM8, VHR1, NVJ1, MRPL15, CLB3, RPS22A, POG1, RPN10, HPF1, SNQ2, TY1B-DR3, BDH2, YCK1, ERG27, PPQ1, LEU3, PPN1, PMR1, VMA1,
GET2, ERG3, SND1, MOT3, MNN1, TY1A-NL2, IOC4, SMX3, LST8, ECM27, DIF1, MRH4, FIT2, PCL1, DOT6, ECM33, TRM13, NMA1, ERG25, PDR10, ATG1, PUT4, RPL39, TY1A-DR3, TEM1,
RPL30, RSF2, ADO1, MLS1, TAT1, QCR6, HTA2, RRP4, DPB11, LCB3, PEX25, MSA1, EMI2, GAP1, CYT1, DNF1, MSN5, PLB3, SLX8, ANB1, STP4, FET3, RPS6B, AAC1, PMP1,
RGI2, RPL13B, THI2, VTC3, ARC15, RPS4B, SEC61, SCT1, BNR1, MEP3, PAR32, LGE1, ICT1, PEX22, ATG33, USV1, RSN1, MET30, MDH1, EGH1, HOM2, ILV3, UIP5, YOX1, DOA4,
DDR48, NCE102, SPT8, SRO9, MNL1, RRN6, GYP6, OSW2, KIN2, RKM5, SKP1, RCM1, SML1, ERG5, FRS1, RPS16A, CSH1, RPS15, TDA6, PCS60, PRB1, WSC4, MMT2, VHS1, IMG1,
SPO20, RSC6, SEC23, RSM7, RGS2, XRN1, EUG1, RPL24A, JHD2, PAU5, RPL23B, IXR1, PDR3, RPS27B, RTA1, NDE1, GSH1, LYS21, FLC2, GLK1, DIC1, CSR1, LSB6, RPS0B, MSN2,
GPD2, NUP49, CWP1, TRM112, RPL31B, MPS3, PNS1, YRF1-1, VPS35, RPL34A, ADH3, ERS1, IDH2, HYP2, INH1, KNS1, RAD2, MDJ1, SMM1, CUE4, SPL2, SUI1, MSN4, CUP9, DIP5,
TAF11, GAL2, RRT7, APT2, TY2B-OR1, PAC1, RPL31A, FYV4, UTR5, ACO1, KRR1, PYC1, INO1, TPS1, SIZ1, MSK1, MDY2, SWI3, FAB1, PHM7, EMP24, RPM2, RMI1, BMH1, POR1,
PTR2, NBL1, RPI1, APM3, RNR2, PHO86, CBP1, FRA1, ILV6, RPL17A, MOT1, GAL1, ASI3, ATP1, RPP2A, AAC3, MRK1, UBX2, CTK3, COX20, ECM30, OCA5, ARO9, ILV5, TPO3,
VOA1, ORM1, RPS21B, MCM3, PCT1, SUR2, DUF1, PGM2, AIM26, MET13, CWC25, PAN1, GPD1, BDF1, SPG4, PRS3, SFL1, ADE3, ACS1, ALD4, PET9, AGE1, AFG3, YNG1, IRC15,
PDR11, EST2, WHI5, ENV7, TBF1, NSE1, SLA2, RUP1, RIB1, MOD5, STE20, LSM5, MEC1, GRX1, RPL20B, AFT1, HST2, RPS24A, RPS0A, NRT1, UTH1, CHO2, FRE8, INO2, HXT2,
RPL12A, ZEO1, PAC10, YND1, KCC4, TIR3, RIM8, TY2A-DR1, GPH1, ATO3, LCL1, ECM1, HSP150, CPA1, TEA1, BBP1, OPI9, MDH2, HXK2, GDH2, UPS1, STE50, TEC1, AXL2, MSB2,
PIL1, HYR1, HCM1, SIP4, MTL1, PIB2, SUT1, ACH1, TAH1, DIA3, CTT1, PTA1, SGS1, HSP12, CMP2, CYC8, OPT1, HMS1, HHY1, BDF2, TWF1, ESS1, THI72, ISC1, ATO2,
TPO1, MOG1, CCW22, PCM1, GPI16, SPC25, PAH1, UME6, MIG2, GRX6, ATG41, AGP1, MIG1, BUD9, GUT1, ASN1, BIO5, SLS1, ERV46, SSC1, TSA1, RSB1, CCR4, RPL36B, NCP1,
FUI1, TGL5, HUG1, UGP1, RPS11A, SUR1, NTE1, TAD3, GDB1, UTP22, CAM1, IML3, RPL6A, LEU4, RRT15, STR3, NCS6, RPS9A, PDR16, AAH1, MRP4, SBH2, PRX1, HAP1, GND1,
IDH1, SRB8, EFT1, RPS1B, PHO8, ROT2, RPL21A, CCT4, HHT1, CWP2, NAT3, AIM46, PRM4, TPO4, HSP42, NAG1, VNX1, VIK1, SGA1, ADY2, SNC2, DMA1, CYS3, SUE1, TMC1,
PWP2, COA6, NCE103, IRC13, SLZ1, CIR1, THO1, API2, RPS23A, SGF29, PRE7, FMP45, CLB5, GLN1, DDR2, HAA1, PHO91, NPA3, PDR15, VPH1, VPS36, HIS4, YHP1, DUS3, FRS2,
BAT2, GAL10, CUP2, CAR2, PMA2, VMA4, RNR4, NAN1, RPL8A, OST4, RPS17A, RPS8A, FAS1, TAF8, RPL34B, PEX27, NEL1, RBA50, PMI40, TIM23, ANP1, CPR1, SSK22, ENV9, GIC1,
RAS2, RPS23B, ADR1, RPL12B, BXI1, HST1, CTF19, RPL24B, RPL6B, TIP41, PGA2, ATG39, MIP1, GAT2, CWC21, CDC24, SRB2, BUD23, HEM1, MUP1, RPL19A, SMK1, VMA3, FYV8, TY2A-OR1,
FTR1, ATG40, PCL5, HHF1, PMP2, IRC3, VMA9, GRH1, MDS3, MET4, CDC4, APL4, RPS4A, MRPL4, RPL2A, UTP6, ZWF1, SUR7, JEN1, ENO1, LSM3, HMX1, AIM18, SNF11, SYG1,
RGD1, ENT2, HTZ1, RAD16, SCS7, HRK1, RPL35A, SMF3, MIM2, KIP1, POL32, ATP2, MHP1, AQY1, PDR5, SCW4, KRE1, TIS11, GAT1, GID8, GAC1, THP1, IME2, ERG11, AHC1,
PHO84, YAP1801, RPA14, SKS1, RPS19B, SOD1, TY1B-NL2, HOR7, NHP6A, KTI11, CIS1, HPC2, ERG9, YPT11, IPT1, PRD1, MTC7, TRK2, CBR1, SNF1, ILV2, BCY1, RPS24B, RIO2, NOP1,
TY2B-DR1, CIN1, KRE2, ICY1, RPL25, COR1, HBT1, FRE5, RRD1, PRY2, CTK2, MTR3, ERG10, POT1, GPA2, GLY1, PAT1, DCP2, RFX1, GNP1, SNA2, RSC30, HMS2, VID22, DPM1,
CIS3, GSC2, SHM2, TAL1, RSC9, HST3, RPL32, MSS4, RPL16A, YET3, SEG1, RPL16B, MNN11, CSR2, BIO2, HXT7, RRT12, DLD1, IGD1, PMA1, SIT4, MIR1, PTC6, CCT6, RPL42A,
IES6, COS111, TIP1, TOM71, GPP1, BSC4, GTS1, IOC2, PSA1, HAP4, GID7, SOK1, SOL2, CLN2, PDI1, OM14, AIM17, TRP1, KRE9, CDC27, SDH1, CPR2, AVT3, PEX2, APP1,
CPR4, GCD6, DAS1
